Set: TG(22:5(7Z,10Z,13Z,16Z,19Z)/20:2n6/o-18:0)
Species: Homo sapiens
Database: Harmonizome dataset HMDB Metabolites of Enzymes
Link: http://www.hmdb.ca/metabolites/HMDB55857
Set type: metabolite
Association: protein-metabolite associations by manual literature curation
Measurement: association by literature curation

Genes (34):
LIPE, MOGAT2, P4HB, LIPG, PNLIP, PNLIPRP2, MTTP, MOGAT3, MGLL, CETP, DGAT1, APOA1, APOE, PNPLA3, DGAT2, APOA4, CEL, CES1, LPL, PLB1, APOC3, APOA5, MOGAT1, LIPC, PNLIPRP1,
PNPLA4, CPT2, LIPF, CD36, CPT1A, APOB, LIPA, CPT1B, SLC27A1
